neurotransmitter receptor complex (GO:0098878)
Caenorhabditis elegans, WormEnrichr library GO Cellular Component AutoRIF Predicted zscore

Set type: genes predicted for the term from their co-expression with genes already linked to it

Genes (200):
aat-5, abts-3, acy-2, aex-3, aexr-3, amt-3, apt-9, arcp-1, arrd-17, arrd-6, bug-1, C03H5.6, C26D10.6, cab-1, cah-2, cah-6, cal-4, ccb-1, cdka-1, ceh-24, cest-19, cha-1, cho-1, ckr-1, ckr-2,
clh-2, clip-1, cmk-1, cpna-5, daf-37, daf-5, dgk-1, dgk-3, dgk-5, DH11.5, dmsr-1, dmsr-8, dop-1, dop-2, dop-3, dop-5, drn-1, dyn-1, eat-4, egl-2, egl-21, exp-2, F10E7.9, F19C6.3, F20A1.4,
F20D6.8, F21D12.3, F25E5.16, F28E10.1, F32B5.7, F54C9.7, F54G2.1, flp-1, flp-9, fmil-1, frm-8, frpr-9, gar-1, gar-2, gbb-1, gbb-2, glb-24, glb-25, glc-3, glr-5, gpa-7, gpcp-1, H01G02.3, H10E21.5, ida-1,
ilcr-1, inx-1, jip-1, jnk-1, K02F2.5, K05F1.6, K09E4.4, kcnl-1, kcnl-3, kin-1, kvs-3, lev-10, lgc-39, lgc-46, lgc-56, lgc-57, lgc-58, lge-1, lim-9, lron-5, madd-4, marc-5, mec-1, mfsd-6, mgl-3,
mpz-1, nanp-1, nca-2, ncx-4, nep-11, nep-21, nep-26, nhr-1, nlp-13, nlp-14, nlp-18, nlp-8, npr-16, npr-18, npr-2, npr-3, npr-7, nrsn-1, nrx-1, nssp-60, nssp-70, pde-1, pde-3, pde-4, pdf-1,
pdfr-1, pghm-1, pitp-1, plc-1, pll-1, prhg-1, ptl-1, qui-1, rab-3, rbf-1, rga-6, rgs-6, rhgf-1, rimb-1, rpy-1, sad-1, sbt-1, scd-2, seb-3, shk-1, shl-1, sipa-1, slo-2, sng-1, snn-1,
snt-1, snt-3, snt-4, sol-1, srsy-2, ssr-2, sue-1, sul-2, syd-1, T12A7.2, T28D6.5, tag-180, tbc-16, tbc-8, tmem-132, tom-1, tpa-1, trk-1, trp-2, twk-17, twk-2, twk-43, tyra-3, ubc-17, unc-1,
unc-10, unc-103, unc-104, unc-13, unc-14, unc-17, unc-18, unc-2, unc-25, unc-36, unc-41, unc-43, unc-58, unc-7, unc-77, unc-79, unc-80, unc-9, VM106R.1, W05H12.1, Y54G2A.26, Y73F8A.5, ZC581.9, zig-5, ZK265.7
